Organism: Xenopus laevis
Source: Alliance of Genome Resources disease annotations
Evidence codes: IEA electronic annotation

Associated genes (2):
- eif2b1.S (eukaryotic translation initiation factor 2B subunit alpha S homeolog): implicated via orthology, IEA based on EIF2B1 (Hsa)
- eif2b1.L (eukaryotic translation initiation factor 2B subunit alpha L homeolog): implicated via orthology, IEA based on EIF2B1 (Hsa)

Disease: leukoencephalopathy with vanishing white matter 1
A leukoencephalopathy with vanishing white matter that has material basis in homozygous or compound heterozygous mutation in the EIF2B1 gene on chromosome 12q24.
Identifier: DOID:0070374
Synonyms: EIF2B1-RELATED CONDITION; VWM1
Parent terms: is a leukoencephalopathy with vanishing white matter
